Organism: Homo sapiens
Source: Orphanet rare diseases and associated genes

Associated genes (1):
- NF2 (NF2, moesin-ezrin-radixin like (MERLIN) tumor suppressor): disease-causing germline mutation(s), PMID:35674741

Disease: Mosaic NF2-related schwannomatosis
A rare mosaic form of NF2-related schwannomatosis characterized by findings typical of NF2-related schwannomatosis, namely development of multiple benign nerve sheath tumors called schwannomas, particularly affecting the vestibular nerve. Mosaic form is caused by postzygotic pathogenic variants in NF2. In mosaic NF2-related schwannomatosis the allelic/tissue distribution of the pathogenic NF2 variant clearly suggests mosaicism. The phenotype can be milder than in NF2-related schwannomatosis.
Identifier: ORPHA:634475
Parent terms: is a Neurofibromatosis/schwannomatosis
